Organism: Homo sapiens
Source: Enrichr library CellMarker Augmented 2021
Set type: marker genes of a cell type
Resource: http://biocc.hrbmu.edu.cn/CellMarker/

Genes (12):
CD14, CD33, CD68, CEACAM8, FCGR3A, FCGR3B, FPR1, FUT4, IL3RA, ITGA4, ITGAM, ITGAX

Set: Neutrophil:Peripheral Blood
